# ash-2 (B30.2/SPRY domain-containing protein;Set1/Ash2 histone methyltransferase complex subunit ash-2)

Organism: Caenorhabditis elegans
Source: ChIP-Atlas target genes
Method: ChIP-seq peaks within 1 kb of the transcription start site, averaged over public experiments; at most 1,000 genes are listed

Genes ranked by mean peak score (1000):
C55C3.8, frm-5.2, C26H9A.3, trf-2, Y8A9A.2, Y57G11C.8, Y80D4G.2, Y57G11C.1130, Y51B9A.5, clec-9, srh-246, sre-47, Y62E10A.3, clec-223, Y61B8B.3, Y71A12B.12, Y1A5A.1, C36E8.6, F39E9.14, Y62H9A.7, T13G4.4, ugt-24, C49A9.6, Y23H5B.3, fbxa-75,
egas-1, rgs-8.2, asp-19, srt-28, C24B9.3, klp-6, tos-1, str-52, srbc-20, tasp-1, rnf-113, K01G5.10, rgs-8.1, mvk-1, rpl-3, Y39E4B.6, B0284.3, sto-4, snf-7, fmo-2, Y105C5A.10, cbp-1, K08D8.6, K08D8.1, sdz-19,
C53C11.4, Y47H10A.4, spcs-3, K12H4.5, K12H4.3, ZK1053.2, frm-7, F55C5.17, slc-17.6, rpl-35, miz-1, tba-1, cox-5B, his-66, his-65, his-58, his-57, his-47, cyp-31A2, bet-2, spat-3, F13C5.2, eat-16, T13C5.6, C14F11.7,
C04A11.5, spc-1, mec-6, ftt-2, T24B8.3, lin-59, unc-82, drap-1, atx-2, aagr-3, ecps-1, chmp-7, ZK1248.17, H41C03.3, K08E7.8, epc-1, Y111B2A.12, lin-66, gpb-1, F44E5.17, epn-1, F21H12.3, srx-125, K12H4.6, srv-21,
sre-23, cdc-48.1, C06A1.6, nlp-4, Y43F8B.2, F59C6.18, his-68, his-67, alg-5, vps-39, mrck-1, egl-30, C53H9.4, his-48, snr-4, vps-25, clc-23, tub-2, Y71G12A.5, iff-2, F54C9.14, pck-2, age-1, T25D1.3, his-6,
his-50, his-5, his-49, his-28, his-27, K06C4.1, F07B7.8, mrps-28, hil-7, kola-3, set-25, ttr-57, F46B3.23, nhr-141, daf-19, nra-3, set-20, Y54B9A.1, col-181, Y43F4A.4, his-18, his-17, frpr-13, scm-1, rps-19,
hsr-9, nhr-247, mdt-26, ift-43, fut-3, puf-9, atat-2, twf-2, Y18D10A.4, W02D3.4, W02D3.13, wdr-83, Y53F4B.26, sms-2, pqn-51, cey-1, arr-1, W01D2.3, K11D12.14, irld-1, ZC262.7, F09C8.2, sec-15, D2062.1, C28G1.2,
tag-340, nhl-2, ntl-2.1, srz-32, VB0393L.2, wrb-1, Y50D4A.6, col-52, scpl-3, let-526, F48C1.3, unc-85, etfr-1, C16C8.10, grk-1, T24B8.7, F19C6.2, his-64, his-63, egg-5, F54D5.5, his-8, his-7, kin-29, eel-1,
gei-4, F44E7.4, fbxb-71, din-1, F09E5.8, cct-8, Y55F3AR.2, tyr-5, hsp-3, C15H9.5, ZC506.1, F55A11.6, C04B4.6, gcy-33, clec-122, cpr-9, snt-5, pqn-87, rpl-10a, Y71F9AL.9, hel-1, F58D5.5, C26D10.4, ogdh-1, Y41E3.13,
vha-8, T02E1.2, C17H12.2, cye-1, gst-18, gst-17, cebp-1, his-54, his-53, his-52, his-51, his-22, his-21, his-20, his-19, Y105C5A.1272, Y105C5A.1268, epg-7, exos-3, trap-3, sec-61.B, nurf-1, Y48G10A.2, Y81B9A.2, nssp-50,
ppm-2, F28F9.3, mtm-3, set-26, tsr-2, fbxb-35, rab-7, mex-1, hmg-1.2, W03C9.5, cox-5A, unc-84, unc-112, lin-36, rpl-15, K11H12.8, K11H12.1, mai-2, his-56, his-55, his-46, his-45, B0035.21, syd-2, F54B11.11,
rps-24, F54F2.6, F46H5.2, met-1, C43E11.12, arrd-24, srg-34, mgrn-1, let-70, klc-1, atg-7, Y43F8C.3, lgc-26, cfim-2, zip-2, ccdc-47, cpz-1, F02E11.7, hsp-16.11, xbp-1, oac-12, nfm-1, anmt-2, nhr-1, mpk-2,
chd-7, Y59A8B.24, cox-6A, usp-4, agns-1, myrf-2, ins-13, serp-1.1, his-4, his-3, W09C5.12, W07G1.1, ubc-6, aka-1, eif-2Bgamma, pcrg-1, E04F6.6, C01C4.3, lin-42, srj-38, math-46, gpa-7, swsn-7, sucl-1, pqn-59,
imp-2, his-62, his-61, enpl-1, unc-60, W06H8.6, F53E2.2, cpt-2, C08F8.9, nra-2, lin-53, sws-1, fbxa-36, atf-6, lmp-1, clx-1, cdk-14, F57G12.1, hsp-16.49, Y116A8C.24, rbm-39, hsp-16.1, dpy-23, atg-3, wrt-3,
rpm-1, his-39, rol-1, sre-1, mnk-1, B0495.9, epg-2, sre-13, mig-38, F40F11.3, mlcd-1, T26E3.4, C46F11.4, ints-8, duo-3, snx-17, nhr-48, F54E4.3, col-85, F23B12.4, ubxn-3, sax-1, dhhc-3, tmem-24, R11G1.2,
vha-1, sqv-3, hrpr-1, fzr-1, Y37D8A.8, rpl-7, rab-11.1, eat-6, faxc-2, M70.1, rpms-1, nhr-32, klp-13, pod-2, enu-3.1, cnk-1, attf-2, W09B6.4, smrd-1, F09G2.2, Y54G2A.26, R13A5.7, F30B5.11, sri-40, cct-7,
T10B5.4, M02F4.2, mrps-35, ceh-20, wee-1.3, clec-47, Y53C12A.6, Y53C12A.11, srh-19, sld-2, larp-5, adm-2, C04C11.25, srx-68, rps-3A, ifet-1, cht-4, F13H8.2, pqn-15, gldi-8, madd-3, F18H3.1, lgg-2, egl-17, cox-6B,
Y97E10AR.1, spig-12, nduc-2, Y71H2AM.20, Y53F4B.7, pdi-2, ets-5, Y39B6A.42, pph-5, his-44, his-43, his-16, his-15, his-12, his-11, srsx-6, ska-3, rps-12, ZC395.11, tre-1, rpl-41.2, rpl-41.1, gnrr-1, dad-1, cnnm-2,
R04E5.9, hpo-29, Y7A5A.24, Y52B11A.8, R12A1.3, C34C12.8, F53B3.5, sec-61.A, rps-18, hmp-1, gst-35, vha-13, prx-1, npp-18, nhr-255, maa-1, cept-2, Y25C1A.8, C18D11.3, vav-1, rsp-2, rsp-1, pkhm-2, srh-291, set-16,
drr-2, F52G2.3, elk-2, Y54G11A.2, ubc-18, R01H2.8, pqn-21, inx-3, Y20F4.4, K05C4.7, Y61A9LA.12, supr-1, ife-4, dnj-28, tag-353, gsa-1, cup-2, nspa-10, hxk-3, tiar-1, lelo-4, C18A3.10, lit-1, sym-4, mog-4,
mekk-3, csnk-1, C06A6.2, Y82E9BR.18, M01G12.10, mek-5, fbxa-221, ears-2, uncp-18, C37A2.8, npp-14, cel-1, Y53G8AM.2, Y39B6A.43, unc-14, ndk-1, cert-1, his-34, his-33, his-30, his-29, snrp-40.1, rpl-37A, plrg-1, dpy-27,
arf-1, bop-1, F08G12.3, rps-28, maco-1, jtr-1, Y77E11A.7, Y41D4B.4, F08G2.5, nbet-1, mans-3, apa-2, Y59E9AL.36, rpl-18A, cyc-2.1, Y17G9B.5, C09E7.7, malt-1, hrpf-1, gpc-2, ceh-38, K08F11.1, tag-30, pab-2, let-92,
ech-2, Y73F4A.1, kin-19, clec-175, Y54G2A.37, Y54G2A.13, gst-39, C17H11.4, T07A9.14, rgs-6, hsp-1, clec-196, R11.4, srbc-83, spe-48, smgl-2, pdl-1, mlk-1, mau-2, hsp-12.3, fld-1, dnj-29, crh-2, ndua-2, spgt-1,
Y37E11AM.2, T22F3.12, F38E11.9, C09E7.4, fubl-1, rab-14, nipi-3, vps-51, nrde-2, lin-35, atad-3, Y65A5A.1, F44E5.4, snt-3, srx-115, clec-174, algn-7, T28B8.1, gtnt-46, his-60, his-59, wdr-23, pfn-2, Y50D4B.2, unc-45,
rnf-121, mtm-5, lpd-6, dscc-1, bra-1, cmtr-1, Y34B4A.7, K07C5.3, K07C5.13, F28H6.7, F27C1.4, C16C10.4, mek-1, gfi-3, ccar-1, gtnt-47, M163.8, M163.11, smvt-1, K05F1.6, sra-12, rbm-12, ife-3, dhs-8, Y106G6D.5,
B0348.10, vps-60, ttll-9, F41E6.15, urm-1, tmed-10, taf-11.3, sly-1, sip-1, cku-80, R07E5.7, tomm-20, teg-1, rpa-2, pcyt-2.1, npp-8, mrpl-45, mcm-10, isp-1, islo-1, eef-1A.2, Y119D3B.12, fbxl-4, T26A8.4, pdtf-1,
M01G12.5, F17E5.2, F13C5.1, C55A6.10, C55A6.1, B0511.11, lsy-13, gtsf-1, F55B11.5, F31E3.6, srr-10, czw-1, coel-1, clic-1, F20D12.12, srbc-60, srbc-59, M01E5.4, hmgs-1, F53C11.5, F25B4.4, spd-5, npp-6, rbr-2, F40G9.6,
F40G9.5, cka-2, tim-1, sri-5, smg-2, ser-2, rsr-1, rsa-2, rab-19, prp-19, pqn-79, pqn-76, mdt-1.2, haf-6, emb-1, Y75B8A.23, nssp-40, Y73B6BL.270, Y62E10A.23, Y62E10A.20, Y52D5A.2, T10B10.4, K10D2.5, set-4, rpb-11,
nars-1, lin-9, W01G7.4, wip-1, sec-61.G, larp-1, gtnt-25, F32D8.7, F32D8.13, set-21, rpl-7A, haf-9, fbxl-2, twk-5, nep-26, mdt-22, clpp-1, aps-2, ZC477.4, xnp-1, Y50D4A.5, Y50D4A.1, F42E8.1, msp-10, Y57G11C.22,
ztf-3, zipt-11, unc-40, ttc-7, trap-2, srpa-72, rpa-4, npp-7, ile-2, fbxb-58, ddp-1, chst-1, agt-2, F09E5.3, F08D12.12, F07F6.8, rfgp-2, F07F6.2, C41C4.9, ztf-20, hsp-60, cyl-1, acs-13, Y22D7AL.10, C52E4.7,
vang-1, unc-115, ugt-48, Y97E10C.1, T04B8.1, F20B6.5, D2096.7, C02F12.8, sem-5, cls-2, W09G10.9, R107.5, F36A2.7, wwp-1, icd-2, C04A2.15, B0205.1, ubql-1, rocf-1, pqn-71, pdi-3, elpc-4, C26B2.7, C15H9.4, klp-18,
fahd-1, cogc-2, ZK688.5, W04A8.4, F10D7.5, sas-5, ppm-1.A, piit-1, dnj-13, R03H10.4, F54D5.9, wts-1, wago-10, ttll-4, sor-3, phf-10, nhr-15, mif-4, ipla-6, csp-2, catp-1, ash-2, arp-1, ZK1321.4, Y75B12B.11,
Y4C6B.3, nosr-1, T20F10.2, R07E4.5, R07E4.3, twk-48, top-2, rpl-13A, npp-3, msrp-2, lias-1, nspa-2, ceh-39, T26C11.9, H12D21.2, W09G12.9, kola-5, rsp-6, npl-4.1, F59E12.6, F59E12.15, C33H5.13, unc-73, pqn-90, Y55F3AM.9,
rsp-4, nhr-76, ndx-6, nduf-2.2, dlc-1, Y20F4.8, pole-3, F07H5.13, unc-76, tra-3, tag-115, sdc-2, rsu-1, rsd-3, rpt-3, rpl-12, rga-1, rbmx-2, pdhk-2, npr-23, lin-54, hex-3, fbxb-85, fbxa-83, dld-1,
aars-1, tmie-1, Y105C5A.1, M04B2.7, nspg-9, K02A6.3, F10E7.5, C30B5.2, C27C12.4, C27C12.1, C18B12.4, C03H12.1, unc-58, pde-6, lec-3, dip-2, Y95B8A.6, F17C11.4, ost-1, gcy-28, eif-3.B, pgap-1, ima-1, fshr-1, fbxb-3,
dvc-1, R04B5.1, F08G2.8, B0205.9, AH10.2, nhr-47, dnj-19, Y73F8A.15, tbc-1, flwr-1, M01H9.5, AC8.3, AC8.10, phf-34, mrpl-15, mab-20, lin-28, hut-1, his-32, his-31, hcp-3, elb-1, cmk-1, Y41C4A.9, Y41C4A.11,
W04A8.6, T13H5.1, M70.5, M60.6, rif-1.1, F11E6.10, C33A11.2, vps-32.1, mdt-6, icd-1, Y57E12AL.6, Y57E12AL.1, T26C11.2, rabr-1, C56C10.7, ztf-9, nkcc-1, cyb-2.1, aqp-9, abcf-2, T27E9.2, smc-4, ostd-1, npl-4.2, eif-3.L,
cdk-7, F35G12.7, F21C10.10, pfs-2, agl-1, Y57G11C.5, Y57E12AL.2, T27A3.8, T22C1.11, ubc-9, rme-4, dim-1, F29B9.7, F29B9.5, vha-12, nas-10, dhhc-14, col-96, W05H9.4, gclm-1, C46C2.2, tni-1, srh-89, snx-1, rpl-11.2,
mrpl-55, lam-1, gst-27, gst-26, fce-2, eif-3.I, eas-1, cnb-1, abtm-1, ZC123.1, W03F8.4, T27A8.7, M02D8.3, F55C10.5, F48F5.8, F47D12.9, F28H1.1, F25E5.1, T09B4.5, F22D6.9, F22D6.8, pqn-39, K10C3.4, C15C6.3, spas-1,
abl-1, ZK112.4, unc-116, phf-15, myrf-1, lgg-1, Y52B11A.19, ppat-1, pas-5, gpb-2, acy-1, ZC443.3, ZC443.2, viln-1, hmg-1.1, dyn-1, clec-12, zip-9, xpo-2, vig-1, unc-33, unc-16, srz-97, sop-2, pat-6
